Organism: Homo sapiens
Source: miEAA, miRPathDB GO Molecular function mature

microRNAs (13):
- hsa-miR-199a-3p
- hsa-miR-146a-5p
- hsa-miR-486-3p
- hsa-miR-1255b-5p
- hsa-miR-152-3p
- hsa-miR-3691-3p
- hsa-miR-200c-3p
- hsa-miR-145-5p
- hsa-miR-505-3p
- hsa-miR-1255a
- hsa-miR-126-3p
- hsa-miR-1-3p
- hsa-miR-6821-5p

microRNA set: integrin binding
